Organism: Homo sapiens
Source: ChEA3, literature ChIP-seq library
Content: genes bound by the factor in one published ChIP-seq study

Putative targets (2156):
PCCA, ANLN, TAF8, PLAGL1, SLC7A11, NKAIN1, ZBTB1, HMGB3, LINC00299, ERICH1, COL27A1, HNF4A, NMT2, ZNHIT3, EXOC6, EGFL7, ZNF792, GSDME, GNA12, IRF2BP1, LRTOMT, CADPS, CCDC92, KLHL25, LIMCH1,
ETV7, CSF1, MC2R, FER1L4, HEATR6, ALPK2, UQCRHL, BCAR3, SETD2, NDFIP1, CCKBR, SCGB1A1, CAV1, APOA4, NALF2, FGF17, LBR, KRT13, ABRA, GPHB5, SLC6A4, MTMR12, CNN1, KCNJ3, DNAJC25,
MICAL3, SLC25A28, SPSB1, MXD4, QTMAN, FOXN4, MAP3K14, STAT4, TMEM37, SERP2, KLF4, RHPN2, GARIN4, MCAM, B4GALNT3, P3H2, ANKDD1A, ARID2, WNT3, TBC1D2, ADARB2-AS1, AFAP1, MARK3, SERTAD2, SLC35A3,
CFAP52, BCKDHB, CCNG1, ISL1, CCN1, SLC16A6, EXD3, AGL, TTYH3, BCAS1, TMEFF2, ST8SIA2, PPM1D, FH, PRICKLE2, VSTM2L, RSPO4, SIPA1L1, TMEM132B, MORF4L2-AS1, THOC1, ABHD4, FNBP1L, ESX1, NBAS,
CEBPB, MAP7, EFNA5, ETFB, SMAD6, PLRG1, BST2, LINC01091, CDH4, EEPD1, KLF2, LDB2, OCLN, CRIPTO3, AMER3, PWWP2A, RUNX1T1, KCNQ1DN, NFKBIA, COX7B2, PCBD1, BOD1L2, GNAL, TMEM168, FAM50B,
ARHGAP6, AK3, FGF13, MYOCD, LGR5, LMBR1, GATM, LAMA3, DECR1, LZTS1, SSBP3, USPL1, EMX2, AIFM1, CDK17, DEXI, TLR5, ZFPM2, BRIP1, SCARNA17, MAPK4, EML1, HECW2, SEMA6D, FLVCR2,
LINC00272, SEMA3E, ZNF35, PRND, GFPT2, AGTR2, TP53TG5, C1QTNF4, CASC16, MSR1, CSNK1G1, ST8SIA3, TUSC1, C6, IL17RA, OTOL1, SIRAL2, PARP1, DDC, SACM1L, ZFC3H1, ATP6V1B2, GUCY1A1, DENND2B, SLC20A2,
RBP5, SLCO2A1, NAA60, ZNF831, PATJ, SLC4A1AP, NRL, NHERF1, CDK3, SPSB4, AFF1, DOCK3, PAQR9, SEMA6A, WNK3, GJB5, ANO4, DSCR4, TRIM67, SCARA5, SMOX, ALK, ZNRF4, CPSF6, BATF3,
MGAT4C, CEP162, WARS1, ZSWIM4, EIF1B-AS1, FGFR4, UBE2D4, SYNJ1, GABRA2, MLC1, MRPS15, DUSP13B, AASDH, ASH2L, SAE1, SRP9, ALG14, COMMD9, FAM168B, CSNK1A1L, SUPT7L, DDIT4, LINC00708, ARB2A, GRAP2,
HMGA2, MAP3K21, PGPEP1, PLXNC1, PPP2R1B, SETD7, CHI3L1, DGAT2, CHD2, GPR161, ABCB4, HTATSF1, DDR2, OPCML, CACNA2D4, RHOU, C5orf63, OR5AK2, ATP5PF, JADE1, NT5DC4, PRKCI, ADGRF4, CCT6B, AKR1E2,
COPS2, ATPAF2, EEA1, LIMD1-AS1, PIM2, NODAL, GPC4, TCEA1, BIRC5, IDO2, WDR75, NEBL, MYB, WDR6, TUBB4B, SNRPN, PIM1, PCSK2, TBC1D30, HS3ST3B1, UNC5D, CER1, DLX1, LYPD1, TRIP13,
ARHGEF4, CCBE1, PAX9, CCDC34, GLUL, HNRNPM, MDC1, NFASC, ACSM4, SREK1IP1, SLC2A8, KCNF1, DSCR8, PYCR2, TSPO2, SHB, NNAT, LEFTY2, BNIP2, TRIB1, TSHZ1, GRPR, IGFBPL1, MARK2, TMEM38B,
VPS72, PKHD1L1, PCDH1, BTAF1, ANKS1B, TOMM20, CPEB3, ATF3, MINAR1, RFPL4B, ERG, LCP2, MYO5B, FREM1, SOX17, MAP3K8, RNASE12, ZNF683, CDKN2AIP, MYH9, MUC20, SNORA59B, LINC00673, LRRK1, TGFB3,
UACA, ATP8A2, PRELID2, PLPP4, ZNF658B, PFN1P2, PMS2P3, MTHFD1L, AGPS, IFIT3, TMEM92, MRPS18A, CACNA1D, SLC46A3, H2BW4P, BASP1, ARMC7, TMTC1, MEIS1, TNIK, ROS1, CDH22, FBXW4, SH2D2A, MSH6,
PAX6, BAHCC1, AMOTL1, GMCL1, GNA13, ST6GAL2, CDC14A, ZNF740, ENTPD4, VWA3B, BAK1, PBX2, REPS2, MAPKAP1, RDH10, UBAC2, MUC13, SH3RF1, FER1L6, PDE2A, FRG2C, CEP55, MMP20, PAXBP1-AS1, CCDC18,
SEMA5B, NAMA, MYO3B, RAI1, FBN2, CLPB, WNK1, GPR37, MAP9, KCNQ1OT1, CDKN3, GATA6, PITPNA, RAB37, RAD51AP2, ATP2B4, FAM86C1P, SLC2A14, ST3GAL5, INSIG2, WNT2B, GALNT17, FOXI1, HDGF, SMC3,
BEND3, PKP4, MYOT, ARK2C, WSCD2, SPRY2, ARHGAP22, ALCAM, PAX4, PDE4D, ARID5B, HMGCR, LEKR1, FAM110B, PTPRD, FBXL3, PTCH1, KLF7, PNLIPRP2, CPZ, SLC5A12, ZHX2, TBCA, TP63, TNK2,
RFC5, SDSL, NRP1, TCF4, MAGED1, SEZ6, KCNJ15, NTF3, TMED3, TMC3, DHX57, IL18R1, BRINP3, PGAP1, HMGN1, FAM171A1, ST8SIA1, FGD6, FBLN5, TNS4, ETS1, ZNF695, DIRC3, IQCF3, PTX3,
UBA1, USP3, FGF8, NRIP1, DNAH7, RGS2, PLEKHM3, SLC28A2, FILIP1L, ARSG, TMEM160, LINC01169, BACE1, FSCN1, TAS2R1, FLRT3, UROD, FAM114A2, TMEM31, BOC, DCAF5, MAP3K3, MADD, AADACL4, BICC1,
TUBE1, ERI1, NANOGP1, ADPGK-AS1, ABCC3, TMCO1, FAM149A, CCL2, ABLIM2, ERI3, BMP6, TSPAN9, DYNC1H1, PRR16, FAM107B, COL23A1, BEX1, SFMBT2, PCK2, EHHADH, SPRY4, RTN4RL1, NFE2L2, PAK1, RAB25,
EGFLAM, CYTH1, WDR1, ZFP36L2, SH2D4A, ZNF648, LPIN1, MAF, CACNA1E, RASGRF1, PHETA1, ZFP90, PAPPA, SLC6A1, HNF1B, RALGPS1, FCRL5, AP1S3, FOXA2, CFAP77, CYP2A6, ATXN7L1, WDR31, ANKRD44, TMEM185A,
AQP9, CXCR4, INPP4B, CUX2, UCHL1, ATXN7L2, JAG2, LAMA1, STING1, MAP3K7, GABPA, RASSF10, CMTR1, RHOBTB3, LRRC37A, GSC, UPF3A, FBXW2, PLLP, FAM167A, GPAT3, MECOM, COMMD8, PSMF1, SRSF4,
ENC1, TP53INP1, FOXC1, MCTP2, LINC01391, EMX2OS, KLHL6, TNFRSF21, CDC27, OAZ2, CHCHD3, CFAP144P1, PDIA6, GLRXP3, NTN1, TOP2B, ABCG1, AHNAK, SPTAN1, ZNF18, DUS2, CDCA7L, PLEKHA6, RAB17, BICRA,
MDGA1, CXCL12, FOXO3, POLL, APBA2, CDK5RAP3, MRPL15, LEPROTL1, EML4, PPFIA4, PPIF, CRB1, GRM3, ZNF385D, TRA, NRG1, DHRS3, TOMM34, TMEM132D, MYT1, TOB1-AS1, SIAH2, DEFB134, PRDM16, CDH23,
HIC1, NAV2, GOLGA7B, PTPRM, TBXAS1, AGR3, MDH1, ZFP36, DUSP26, ADAMTS8, ARNT2, FOXL2, CCDC150, RBM12B, NCOA1, LRRC2, DSCR10, FGF5, TMEM87B, HABP2, LEFTY1, KCNB2, SH3TC1, ZC3H13, MAGI1,
SPATA31B1P, ANXA7, SLC26A9, SEPSECS-DT, ATP6V0D2, CACHD1, FAR2, HDDC2, POU2F1, KAT6B, BMP2, DNAJC15, FAM161A, BCR, COL8A1, RALYL, MBD5, TCEA2, ELOVL2, OR6V1, PACSIN2, LRTM1, HOXD3, NLRP12, STT3B,
FGD4, CKS2, PDE4DIP, MRPS23, XKR5, OTX2, TRAK1, MYOF, USP2, NEK2, LMCD1, FAM180A, CST5, CD200R1L, AGPAT3, SLC3A1, GRP, RNFT2, ITGA9, PTPRU, GLRA4, TMEM39A, TENM4, PDE11A, KCTD6,
DUSP4, LPL, WFDC1, SEL1L, PATZ1, SCUBE3, ACAA2, FRZB, SELENOT, DDX47, PPM1H, TAL2, SV2B, SMARCD3, TNNT2, ANXA5, STEAP3, AADAT, PPP1R15B, ESRRG, PRKAG2, ZNF496, SHANK2, GALNT18, WSB2,
TAFA2, LRRC4C, NHLRC3, RXRG, EMP2, NRXN2, WSCD1, SNX7, SCHIP1, TLR4, DMBX1, C1GALT1, INSR, FOXP4, EXTL2, CCDC25, PKM, TNR, SLC22A23, RPS6KC1, ERGIC1, GARIN6, UNC79, PLSCR2, RAP1GAP,
NOS2, MST1, CPE, MAPK13, KRT73, SMARCAD1, S100PBP, MYO10, NPBWR1, PDLIM1, CLIP4, LBH, PTCHD1, GOT1, SERINC5, CHRM3, PAQR5, CAMTA1, FMNL3, KDM7A, ATP8B1, PPP1R3C, NRCAM, FOXN3-AS2, HYCC1,
PAPOLB, SLC34A2, DLG2, ILDR1, ZIC1, ARHGEF10L, SLC37A1, PLAUR, ST3GAL1, GPC6, TSPAN8, SKAP1, POGLUT1, CLDN1, DISP1, LIFR, MRPL1, GADD45A, EYA2, JAZF1, BTG2, ZNRF3, WDR44, ALDH1B1, MSMB,
RNF19A, ADCY2, ARGLU1, XKR6, MICU1, ZBTB18, KLF3, PDHX, SNX18, SNORD79, SDK1, FREM2, ARX, DOCK8, PTPN1, KAT14, CRIM1, CAMK2G, PKIB, GREB1, FGGY, PDIK1L, CHD1L, RRBP1, TRIM32,
RSPH1, FAM234B, GCC2-AS1, DLC1, GJA1, KRAS, MAPKAPK3, ARHGAP15, SFTA3, POSTN, TNRC6B, SLC6A2, CP, SNAPC5, SLC39A8, STARD13, DUSP29, CCR4, NYAP2, TWSG1, SPINT2, LINC00862, CIZ1, DLGAP4, ITGB5,
PHF21B, GYG1, L1TD1, MPPED1, HDAC9, FLNB, ARHGEF3, A1CF, ZNF532, OR8A1, CAPN15, ZNF76, AGTR1, PSMA6, GBP5, EIF2B2, VAX1, KCNH3, GAS2L1, KIT, KLRA1P, ARHGEF11, CYP1B1, PLXNA4, CSNK2A1,
ITIH5, KLHL1, SOX21, EIF2S2, FBXW8, TTC7B, MRPS6, RBFOX1, CNTN3, NOG, LRRC30, KRT33A, ANKRD6, IQSEC1, TMEM50A, HTR1A, SYNM, SMAD2, SLC13A3, ARID1B, LRRN1, CUL4A, COPS9, HYDIN, GEMIN7,
SDCCAG8, MICAL2, NPM3, PALS2, ABR, BLCAP, SLC71A1, SNORD75, FOXO1, STK38L, FBXL17, SYNDIG1L, KCNK5, GPR78, TRARG1, LINC01241, GRM4, BPNT2, THSD7B, ACSS3, TMPRSS6, SLC6A20, MBIP, TEAD1, RNASE11,
OR6B3, ZSWIM3, CARMIL1, LRFN4, INPP5F, ACSS1, PLPPR5, SLC28A3, SLC7A5P2, GALNT15, POLR1A, EIF1B, SUOX, LOXL4, PHLDB2, DSCAML1, INPP5A, SH3BP5, NUDT19, FAH, CORO2B, CFLAR, SNORD123, ATIC, KCNV2,
ZNF830, FBXO17, LINC00290, GC, ABTB2, CYP27A1, MARS1, CTIF, MFHAS1, SRC, ARL6IP4, COBLL1, EMILIN2, COMMD2, ALOX5AP, TRIM29, CYRIB, RALBP1, AGER, ADM, CDC42EP3, SEC61B, LINC01569, CCDC97, LINC00934,
CHN2, ZBTB25, PABPC1, PCID2, PARVB, FIG4, TSHZ3, FBXO34, CD93, UTS2, JAKMIP3, GAS7, SHROOM3, BCL2L1, DNAJB12, CD83, LRRFIP1, TSKU, CHAF1B, HS3ST2, VANGL1, HTR6, CRACR2A, KCNS3, TDRD7,
SLC3A2, GATA3, NRG3, HAND1, CD2, TOB1, SEMA3A, ARHGAP28, PALB2, RCAN2, SORCS2, IL12B, RANGRF, FGFR2, MLYCD, SNORD97, MOGAT1, TIAM2, ACOXL, GLT1D1, MON1B, TOX2, TBC1D14, ADAP2, NBPF12,
PMF1, AP1M1, TRPM7, ATXN8OS, CDH8, NEUROD4, MYCL, RASGRP1, EDN2, ULK2, UHMK1, TFB1M, PCDHB1, LNX1, RASSF2, ABCB11, PTPRJ, FAM131C, ARMC2, CBLN1, CD36, SLC30A7, ACTR3, ATP10B, CSAD,
STAM2, HSD17B4, KLF10, TNFRSF19, DYTN, DISP3, ARHGAP32, TIPRL, SNORD28, DMTN, TSPAN2, HSPB8, TESC, ID1, IL17RD, BAMBI, B4GALT4, AKAP13, MRGPRX1, RREB1, ITGA4, SNORA55, ULK4, KRT36, KCNIP4,
IER3, MYO19, ZMYND8, FOXP2, PIK3R6, SLC23A2, PCED1B, LAPTM4B, LMF1, PLN, EDN1, WNT5B, HS3ST3A1, CNTNAP2, CMIP, FAM174B, TRIM2, DUSP5, ST6GALNAC3, TTLL5, SUMO1P1, CASC15, NPY4R, COL18A1, SPACA3,
VDAC2, LINC01415, ANKFY1, PPP1R21, PRPF40B, SYTL3, CLIC4, CLDN2, HELZ, HOXA2, KCTD1, TNFSF14, AKT2, MYO1B, HOXB1, CHIA, LRAT, CD300E, SERPIND1, PRAME, CMTM3, OTOS, MRTFB, RAD18, SACK1F,
UGGT2, PCDHAC2, MEGF10, NSG2, STK40, LTBP4, LMX1B, BHLHE40, NEDD9, GTF3C1, OVOL2, TMPRSS11B, PPRC1, TNS2, HS6ST2, SAXO2, LAMA2, BCAS2, SELENOS, MAP3K13, DAAM1, PDE10A, EFL1, SNORD49B, RASGEF1B,
CPVL, RPTOR, NDST2, PACS1, RPS6KA3, NOS1, PAPSS2, SMIM24, NMUR2, RBM33, LINC03042, SBF1, SLC22A3, RBM24, RAB11FIP4, ALDH4A1, TTC28, PVT1, DOK5, RPL7, BMP7, LIPI, UCP1, CSRNP1, SHISAL2A,
CDC42BPB, NFATC2, APOLD1, TRIM38, GTPBP4, SHE, ARSB, RBBP6, PHC2, GARIN1B, SLC7A5, SLC12A8, NCKAP5, BCL9L, NDRG4, SH3TC2, RNF130, DOCK2, ISM1-AS1, NTRK1, KCNN2, PLCH1, LRRN2, GMEB1, STARD4,
MANBA, LPIN3, SCD5, MYOM1, SERP1, PTPRO, PXK, SRL, FRMD4A, PRKCQ, SEPSECS, ADAMTS16, UCN3, IGBP1, PITX1, ETS2, UPB1, MROH1, MATCAP2, DPCD, THOP1, EPHA2, ZNF730, F11R, SLC35F5,
RAB20, ZMIZ1, CYFIP1, ABCB5, MRI1, STK35, SORBS3, PMFBP1, CA12, DNM2, TRPA1, MACROH2A1, ZNF148, KDM4C, FOXD2, SLC26A7, NRP2, CETN1, FAM124A, DIDO1, GRIP1, STOX2, WNT4, XDH, MYO7B,
SKIL, OXER1, CELA3B, TMEM25, SPOCK3, NPY6RP, ANKRD31, GSDMC, FNBP4, GDF3, DST, AMOT, ARHGAP24, ADAR, GAB2, OR4B1, TFG, SMARCD1, SGMS1, SENP5, SLC25A13, FSTL4, C1D, RP1, TTC39C,
VDAC1, PITPNM2, SLC24A5, DDX28, WDR27, COL5A2, PIP4K2B, PDHA1, MXI1, BLK, FAM168A, HNRNPD, SCARA3, PTPRT, NPVF, ANGPT2, SCUBE1, C3, ELAPOR2, POU5F1, AATF, CES5A, DRAIC, AHCYL1, KL,
MRC2, PTGR3, DACT2, LDHA, BCL11B, ZAP70, ZC3H3, JAG1, OR51M1, PDYN, ARHGAP18, LRCH3, FAM169BP, PCDH19, DAB1, PTPRD-AS1, CCDC125, TCF7L2, NIFK, AFAP1L2, SYNE1, UNC50, VCAM1, DCTN5, ABLIM1,
EPHB3, CD3E, ENTHD1, ETV3L, NENF, SOX14, ARL4D, CNNM1, C2CD3, ANK2, ANKFN1, KRTAP17-1, SNX11, BMPER, ATL2, ZNF438, IWS1, GIP, SNORD81, NUMB, CCNQP1, SLC16A5, BARHL1, NPCDR1, PLXNA1,
SIPA1L2, SLC5A3, FHOD3, EOMES, NCK2, MTMR2, PBK, RNF213, PMEPA1, PSMD6, NFATC1, PCSK5, CBLL2, POU2F3, AP1S2, TUSC3, ARL6IP6, FRRS1, PRDM14, THEM4, ACHE, SHQ1, MEG9, PDZRN3, SAMD11,
MINPP1, IPMK, PLK3, FBXO21, PITPNC1, GATA4, SNORD77, ATP2A2, ADGRF2P, CEP152, KCNB1, OLFM1, SDC3, SNX16, SLC38A2, PDZRN4, RYR3, BMPR2, BCAS3, RBM45, PRMT8, TCF7L1, SAMSN1, TAF1, GPR39,
GNG2, DRC3, IL22RA2, DCBLD2, EIF4EBP1, PPM1A, KATNIP, TVP23C, KLF6, DPH1, TMEM67, KCNK9, BAGE, CD200, AQP4, SEMA5A, CYP2C9, ROR1, STAM, IVNS1ABP, EPB41L4A, RASL11B, CAPN14, NPSR1-AS1, GPR45,
PLEKHA7, ESR1, PHACTR2, ST8SIA5, NPFFR2, HOXD13, DAPK1, LINC00824, TRAF3IP2, HS3ST1, GLIPR2, CALM2, COG3, SLC35F3, PIK3C3, ST3GAL2, GNAO1, LGI2, BBC3, XYLT2, PPP1R3B, YPEL2, LMO1, GALNT10, GUCA2A,
SLC1A1, ZNF774, LYPD6B, FBLN2, RPGRIP1L, SLAMF1, PXN, RARA, UPK1B, TXN2, HSD17B14, TMEM270, TOM1L2, MSX2, CUBN, DUSP6, VIPR2, PKP1, BICD1, FBN1, PXT1, TNFAIP8, WT1-AS, TRAPPC9, PRAG1,
CLXN, LHX1, DIAPH3, COLEC11, DDHD1, AKAP11, TCP11L1, GRIN2B, PSEN2, IL36R, GUCY1B2, URGCP, TENM2, XPO6, FZD4, ZC3H18, TMEM51-AS1, DARS2, TAGLN2, SFSWAP, LMNTD1, KCNN3, OSBPL1A, BPESC1, NBL1,
RASAL2, DHX8, SDCBP, CLMN, MTUS1, FMN2, LINC01132, IQGAP2, ATP12A, FZD1, FAM184A, TLN2, RMST, GLCCI1, PPP1R2C, LINC00593, SLC20A1, CCND3, KCNG4, CNTROB, SLC25A21, CDC42EP1, CMKLR1, ZFPM1, ZDHHC7,
ABCA12, FOXQ1, CPEB4, SLC47A1, PIP5K1B, ACOX1, ELMO1, MAN1C1, GTF2B, AMBN, CLDN22, APLP2, ADAM29, FZD7, COL21A1, CLIP2, ADAM7, NRG4, NXPH4, EPSTI1, IGF2BP1, TBX3, CDK15, LYZL2, ZSWIM5,
AKR1C8, TSEN2, HRK, FAM43A, HMGB4, LINC01121, MATN2, TIPARP, ESPNP, PPP1R14A, NHLH2, SNHG1, CCDC24, NMNAT2, CAP2, SMAP1, PRPS1, ST3GAL4, AGR2, ANKRD50, PODXL, MAP2K6, PDE1C, AHSA2P, TANC1,
ITLN2, DIP2C, DGKH, PBOV1, TOGARAM2, BAHD1, SARAF, FAS, ADAMTS17, CDK14, GAPVD1, TENM1, PIRT, MAN2A1, AGFG2, ADAMTS18, ID3, CCDC177, SNX9, CBX3, LRBA, SPRY1, LINC00877, DMTF1, TTC39B,
GPM6B, FMOD, RAB3B, PREX1, CNDP2, CELF4, SLAMF8, ZBTB8A, RGS3, PKNOX2, FZD8, GJB3, OR52A4P, EBF2, LHX5, MYO18B, DOP1B, HOMER2, CCM2, LRRC1, GUCY2D, ZNF114, NTRK2, FGF1, FOXI2,
PAG1, CMTM7, RPRM, PAX2, IL20RA, RGMB, CBX1, MTIF2, NTN4, SMAD3, FCSK, RUNX3, GABRB3, GCOM1, CHST1, IGF1R, BRS3, TSPAN13, FRY, ST6GALNAC2, ARHGAP31, SFRP5, HLX, DNAJC27, IRX3,
SYF2, ANKRD11, SLC25A19, LMX1A, NEDD4L, RAPGEF1, ADRA2C, GRID2, SLC2A3, PEDS1-UBE2V1, RNF5P1, ST8SIA4, GCNT2, TMEM108, SASH1, SCEL, UNC5CL, LRRC43, UBAP2, EPB41L4B, MAGI3, CUEDC1, SLC38A8, MAGEF1, CNTNAP4,
LINC01012, S100A2, PRPH, FOSL2, QRFPR, SLC44A5, NTM, UNC5C, RNF113B, CACNA1G, KCTD4, TMEM163, SULF2, ITGB6, KCNC4, ODAD2, NUS1, CCDC3, PDLIM5, PA2G4P4, ADORA2B, GPT2, SESN3, USP24, KANK1,
BNC2, NUAK1, LRCH1, LYZL4, PRR5L, CDHR2, ARHGAP23, OR6S1, GYPE, MUC3A, KCNIP2, LY6G5C, PNPLA1, KIF26B, SLC22A16, DEGS2, RASSF3, CALML5, TLE2, ACOT8, SLC8A1, ALG2, FAM32A, CTXN3, BLOC1S6,
MNX1-AS1, PEF1, NDRG1, SLC25A3P1, YARS1, ENOX2, PLCZ1, APC, SLC36A2, ADORA1, KCNA5, PIPOX, SMNDC1, INTU, ANKRD55, SPDL1, GRIK3, NPTX1, IL9, DNAH12, CISH, CYP24A1, TMCO4, ZBTB40, RFPL2,
COL22A1, HCCS, NCAM1, SNORA37, PAPOLG, ESCO2, GLRX5, CKM, RUBCN, BEX3, PRPH2, SMIM2, ACTA2, STAG1, PLEKHG6, EHF, INF2, CEP164, LINC00937, ERP29, ADAM11, VASH1, KCNH8, STX8, DNMBP,
WDR54, PMS1, ODF4, CPEB1, RAB40A, XPO7, CELF1, TPM1, TMEM135, HEXB, WT1, MORF4L2, NUF2, CLVS2, MYC, CDC50CP, NRXN3, BCAT1, AOAH, LINC03122, USP54, LMNA, TMEM40, CADM1, TBCEL,
FLRT2, OSBP2, ARF1, MANBAL, KIAA0232, CLEC16A, TRPV3, MAP4, CAMK1D, GBP4, CBY2, ASIC2, SPATA9, CDHR3, ZNF462, TMCC3, TM6SF1, MNX1, PARD3, PDIA5, APIP, ROBO1, TDRD3, FIBIN, OPN5,
STX17, TRIP10, TLE3, DLG5, MVB12B, ADAMTSL1, ORAI1, ABCC12, CBX7, ITPKB, KCNMA1, PRTFDC1, ASAP2, CWC27, HSPA8, P4HTM, BCL2L10, ERRFI1, JUND, ZNF630, FAM163A, NSUN2, SYNPO2L, RAX, EFHD2,
TMEM86A, ETV6, FAF2, TPRXL, TUSC8, BRD9, HS2ST1, BAG3, KHDRBS3, MRPS25, TTF1, SEC22A, MDN1, LCA5L, ZNF670, ABHD17C, SOX5, PALLD, NOTCH1, VPS53, PKD1L3, ARHGAP26, KIFAP3, CSNK1E, SETBP1,
SFRP1, THAP2, PRDX5, RIC1, ZMAT4, SH3PXD2A, SLC37A4, KY, FILIP1, CEP192, KIZ, SORCS3, LGALS3BP, CCRL2, S100A10, TRIOBP, EHD3, ZIC2, SLC10A2, SCARNA3, EPC2, DGKI, GAD2, CTNNBL1, LINC01579,
POLG2, LRP12, PMAIP1, GCNT1, CTNND1, NQO2, ODC1, PDZD8, ME3, FZD2, LAMC3, TFDP3, ZNF558, NUP160, LINC01580, FRAS1, DCUN1D4, DMAP1, BRWD1, EPG5, RNASE9, LPGAT1, EPHA4, SCARNA13, ST6GAL1,
TGFBR2, FHL3, CLDN18, GAP43, C8B, CHL1, PCTP, EVX2, ALS2, ADAM28, NOC2L, TRAPPC6B, MX2, DENND5A, AMIGO2, ODF1, DCAF12L2, TARS1, TMPRSS5, LRFN2, INPP4A, BHLHE40-AS1, LRRC8D, DNAJB2, PIPSL,
ZBED2, SERINC3, KCNJ10, CPQ, TNFRSF8, RPS6KA2, PITX2, FAM78B, CRACD, MAT2B, SLC2A9, CACNA1B, FRS2, MORN2, PDE9A, PBX3, S1PR1, RAB33A, SBF2, MXRA5, PFDN4, ZNF516, PIK3CG, ROR2, BLMH,
IFNG-AS1, DLGAP1-AS1, CNGA3, DNTT, ZSCAN22, GRSF1, DLX2, SOWAHC, MATN1, TBC1D22B, TDRD10, ZBTB16, RGS6, SERHL2, PLXNA2, DCSTAMP, TENT4A, TOMM7, ASPHD2, ID2, TMC5, CCDC81, KSR1, CISD1, TMPRSS4,
TBC1D4, FA2H, MGST2, SNORD93, MACF1, LGALS2, NHS, TMEM179, CACNA1C, MDS2, STAU2-AS1, KMO, INO80D, DRD2, ENOSF1, PER2, GALNT11, BMAL2, LRIG3, TMEM65, ATPAF1, ERMN, EPHB2, SNRPF, OLFML1,
BRD7, FIGNL1, VSIG8, SNX30, PYDC2, E2F3, CWF19L2, TSN, SCAMP1, PRDM1, CREB5, OCA2, FKBP5, YPEL5, AGMAT, SATB2, FLOT1, IFNLR1, CFAP45, NCBP2, CHM, MFAP3, HNRNPF, ZBTB11, PAX7,
PSRC1, ACTN1, KIF5B, CD8A, SNX13, PDC, GAS5, KLHL38, SLC37A3, FGF12, SEMA7A, PCNX1, CTLA4, AXIN2, PARVA, ENTREP2, IL33R, TNFSF8, BARX2, TSPAN5, ANKRD10, PTBP2, SRRM4, SMYD2, TMC1,
NDUFB4, SOCS7, CLDN23, IRS2, KRTAP5-9, FN1, ACOX3, SLC44A1, SLC14A2, PIGM, S1PR3, RNF208, NADSYN1, RAB40AL, RUSC2, MICALL1, USP53, TEDDM1, TGFBR1, KLHDC7A, NCR1, ADGRG7, NXN, HS6ST1, ZNF587,
PRLR, SP3, MLLT10, CST6, LINC00698, FLT1, TMEM51, HSPH1, AKR1C4, MANEA, ADD1, ARHGEF2, LINC01289, PUM3, KIAA1671, SFXN1, ARAP2, NBEAL2, SPAG17, UCK2, FAM135B, SMAD7, ITGAD, KIFC3, ITGA6,
MCC, STX17-AS1, CEP135, RDH13, ENO1, SNORD44, MN1, SNORD78, GFOD3P, PLB1, DSEL, NR3C1, ECE1, MEGF9, PSMB5, FPR3, GNG4, FOXD2-AS1, FXYD6, MTCL1, TADA2A, BDH1, PLPP7, TNFRSF9, CENPO,
DTNB, SRGAP3, ADGRL3, BTBD3, LGR6, NKX2-1, CTF1, MBP, ZNF608, SYNPO, TSPAN18, MYO16, WWC2, ABCD4, LTBP2, KCNMB1, TDRD12, SYN3, PPP1R16B, PAFAH2, SLC35A4, SFRP2, GRIA1, NFIX, MIXL1,
HEMK2, ETNK1, ANGPT1, TMEM116, JAKMIP1, CRIPTO

Experiment (factor, PMID, method, cell type, species): SMAD4 21741376 CHIPSEQ HESC HUMAN
